Organism: Homo sapiens
Source: Harmonizome dataset DisGeNET Gene-Disease Associations
Set type: disease
Association: gene-disease associations curated from genetic association studies
Measurement: genetic association by data aggregation from genome-wide association and other genetic association studies

Genes (8):
TLR2, APH1A, IGF1, CASP1, TNFRSF1B, IGFBP7, SFPQ, IL17A

Gene list: Inflammatory Acne
Link: https://www.disgenet.org/browser/0/1/0/C1998083
